# CD8+ T Cell Intestine Mouse

Organism: Mus musculus
Source: Enrichr library CellMarker 2024
Set type: marker genes of a cell type
Resource: http://bio-bigdata.hrbmu.edu.cn/CellMarker/

Genes (9):
- Bcl6 (B cell leukemia/lymphoma 6)
- Cd27 (CD27 antigen)
- Cx3cr1 (C-X3-C motif chemokine receptor 1)
- Gzma (granzyme A)
- Gzmb (granzyme B)
- Id2 (inhibitor of DNA binding 2)
- Klrg1 (killer cell lectin-like receptor subfamily G, member 1)
- Tcf7 (transcription factor 7, T cell specific)
- Zeb2 (zinc finger E-box binding homeobox 2)
